Organism: Homo sapiens
Source: Enrichr library Rummagene signatures
Set type: gene sets mined from supplementary tables of open-access papers
Resource: https://rummagene.com/

Labelled down (100):
- AAR2 (AAR2 splicing factor)
- ABCB8 (ATP binding cassette subfamily B member 8)
- AP3M1 (adaptor related protein complex 3 subunit mu 1)
- ATF6 (activating transcription factor 6)
- BCL10 (BCL10 immune signaling adaptor)
- C3AR1 (complement C3a receptor 1)
- CALHM2 (calcium homeostasis modulator family member 2)
- CAMK1 (calcium/calmodulin dependent protein kinase I)
- CANT1 (calcium activated nucleotidase 1)
- CASP8 (caspase 8)
- CCR1 (C-C motif chemokine receptor 1)
- CCR5 (C-C motif chemokine receptor 5)
- CEBPD (CCAAT enhancer binding protein delta)
- CHST14 (carbohydrate sulfotransferase 14)
- CNDP2 (carnosine dipeptidase 2)
- CNEP1R1 (CTD nuclear envelope phosphatase 1 regulatory subunit 1)
- CPVL (carboxypeptidase vitellogenic like)
- CREB5 (cAMP responsive element binding protein 5)
- CSF2RB (colony stimulating factor 2 receptor subunit beta)
- CSRNP2 (cysteine and serine rich nuclear protein 2)
- CX3CR1 (C-X3-C motif chemokine receptor 1)
- DOK3 (docking protein 3)
- DSE (dermatan sulfate epimerase)
- DUSP6 (dual specificity phosphatase 6)
- DUSP7 (dual specificity phosphatase 7)
- EDEM2 (ER degradation enhancing alpha-mannosidase like protein 2)
- EFL1 (elongation factor like GTPase 1)
- ENPP5 (ectonucleotide pyrophosphatase/phosphodiesterase family member 5)
- FADD (Fas associated via death domain)
- FBXO38 (F-box protein 38)
- FRAT1 (FRAT regulator of Wnt signaling pathway 1)
- GBF1 (golgi brefeldin A resistant guanine nucleotide exchange factor 1)
- GIMAP5 (GTPase, IMAP family member 5)
- GIMAP6 (GTPase, IMAP family member 6)
- GPR183 (G protein-coupled receptor 183)
- GPR27 (G protein-coupled receptor 27)
- GTF3C2 (general transcription factor IIIC subunit 2)
- HIBCH (3-hydroxyisobutyryl-CoA hydrolase)
- HK3 (hexokinase 3)
- HPS6 (HPS6 biogenesis of lysosomal organelles complex 2 subunit 3)
- IRF2BPL (interferon regulatory factor 2 binding protein like)
- IRF5 (interferon regulatory factor 5)
- KAZN (kazrin, periplakin interacting protein)
- KIAA0040 (KIAA0040)
- KLF4 (KLF transcription factor 4)
- MAP2K1 (mitogen-activated protein kinase kinase 1)
- MARCHF1 (membrane associated ring-CH-type finger 1)
- MARCHF7 (membrane associated ring-CH-type finger 7)
- MCTP1 (multiple C2 and transmembrane domain containing 1)
- MEGF9 (multiple EGF like domains 9)
- MGAT2 (alpha-1,6-mannosyl-glycoprotein 2-beta-N-acetylglucosaminyltransferase)
- MS4A7 (membrane spanning 4-domains A7)
- MYD88 (MYD88 innate immune signal transduction adaptor)
- NFKB1 (nuclear factor kappa B subunit 1)
- NLRP12 (NLR family pyrin domain containing 12)
- NUDT5 (nudix hydrolase 5)
- P2RY13 (purinergic receptor P2Y13)
- PISD (phosphatidylserine decarboxylase)
- PLEKHF1 (pleckstrin homology and FYVE domain containing 1)
- POU2AF1 (POU class 2 homeobox associating factor 1)
- PPP1R3D (protein phosphatase 1 regulatory subunit 3D)
- RARA (retinoic acid receptor alpha)
- RBM47 (RNA binding motif protein 47)
- RCC2 (regulator of chromosome condensation 2)
- RESF1 (retroelement silencing factor 1)
- RGS19 (regulator of G protein signaling 19)
- RIPK1 (receptor interacting serine/threonine kinase 1)
- SAMHD1 (SAM and HD domain containing deoxynucleoside triphosphate triphosphohydrolase 1)
- SEMA4B (semaphorin 4B)
- SH2D3C (SH2 domain containing 3C)
- SLAMF6 (SLAM family member 6)
- SLC25A24 (solute carrier family 25 member 24)
- SLC31A2 (solute carrier family 31 member 2)
- SLC35B2 (solute carrier family 35 member B2)
- SLC71A2 (solute carrier family 71 member 2)
- SLFN11 (schlafen family member 11)
- SLFN13 (schlafen family member 13)
- SOAT1 (sterol O-acyltransferase 1)
- STEAP4 (STEAP4 metalloreductase)
- SYK (spleen associated tyrosine kinase)
- SYT11 (synaptotagmin 11)
- TAF2 (TATA-box binding protein associated factor 2)
- TAOK3 (TAO kinase 3)
- TFIP11 (tuftelin interacting protein 11)
- TGFBR2 (transforming growth factor beta receptor 2)
- TINF2 (TERF1 interacting nuclear factor 2)
- TLR1 (toll like receptor 1)
- TLR5 (toll like receptor 5)
- TLR8 (toll like receptor 8)
- TNFAIP2 (TNF alpha induced protein 2)
- TNFRSF8 (TNF receptor superfamily member 8)
- TOR1AIP1 (torsin 1A interacting protein 1)
- TRADD (TNFRSF1A associated via death domain)
- TRIM35 (tripartite motif containing 35)
- TSHZ3 (teashirt zinc finger homeobox 3)
- ZBTB2 (zinc finger and BTB domain containing 2)
- ZC3H7B (zinc finger CCCH-type containing 7B)
- ZCCHC3 (zinc finger CCHC-type containing 3)
- ZNF148 (zinc finger protein 148)
- ZNF641 (zinc finger protein 641)

Gene list: PMC8368024-41598 2021 96095 MOESM2 ESM.xlsx-Down-regulated cluster-Unnamed 0
Study: PMC8368024
